Organism: Homo sapiens
Source: miEAA, GO Annotations indirect mature

microRNAs (20):
hsa-miR-1-3p, hsa-miR-125a-5p, hsa-miR-130b-5p, hsa-miR-148b-3p, hsa-miR-150-5p, hsa-miR-186-3p, hsa-miR-1910-3p, hsa-miR-216b-5p, hsa-miR-222-3p, hsa-miR-4514, hsa-miR-4645-5p, hsa-miR-4673, hsa-miR-4692, hsa-miR-4753-3p, hsa-miR-4762-5p, hsa-miR-4771, hsa-miR-484, hsa-miR-6511a-5p, hsa-miR-877-5p, hsa-miR-92a-3p

microRNA set: VCB complex (GO:0030891)
